Organism: Homo sapiens
Source: Enrichr library Jensen DISEASES
Set type: genes associated with a disease
Resource: http://diseases.jensenlab.org/

Genes (12):
OAS3, RAF1, GET4, ZNF354B, ERVW-1, AQR, OAS2, CD40LG, KRAS, CNMD, ZNF398, PCNT

Set: tick-borne encephalitis
